microRNA set: CUCGGCU
Species: Homo sapiens
Database: miEAA, miRBase Seed family mature

microRNAs (1):
- hsa-miR-4638-5p
